NAD transmembrane transporter activity
Candida albicans SC5314, Gene Ontology annotations

Enables the transfer of NAD from one side of a membrane to the other.

Identifier: GO:0051724
Synonyms: NAD (oxidized) transporter activity; NAD (reduced) transporter activity; NAD+ transporter activity; NADH transporter activity; nicotinamide adenine dinucleotide transmembrane transporter activity; oxidized NAD transporter activity
Parent terms: is a adenine nucleotide transmembrane transporter activity
Aspect: molecular function
Evidence codes: IBA biological aspect of ancestor

Genes annotated directly (2):
- CAALFM_C209610WA (NAD+ transporter): enables, IBA
- CAALFM_C304630WA (uncharacterized protein): enables, IBA
